Organism: Homo sapiens
Source: ChEA3 tissue library, cervix
Content: genes co-expressed with the factor in samples of this tissue

Co-expressed genes (300):
DISP1, CRELD2, SYT7, DLX2, ERG, HCN2, TMEM120A, PNKD, CXXC5, SDF2L1, HOXC4, SOX12, ISM1, IRX5, WHRN, PDXP, ASPHD1, G6PC3, NPTX1, IRX3, CLPTM1, CD70, HOXD9, DLX3, CCER2,
RPRM, SLC7A5, NAA38, FOXO6, SNCG, CBX2, LRFN1, PAGE1, HOXC6, SLC25A1, MPV17L2, TMEM178B, PAX6, DRC4, KAT8, SSBP3, CDKN2A, PGP, GCGR, MRPS34, ENTREP3, USP5, ACO2, CA11, NXPH4,
SIGMAR1, MMP15, EXOSC4, CCDC51, MAPK4, MLF2, ZIC2, NCBP2AS2, RTN4R, BPIFB4, SYPL2, S1PR5, INPP5J, TSPAN12, SNRNP25, CDK18, DRD4, RP11-638I8.1, CTU1, RAB5C, CTSZ, LMTK3, ATP6V0C, MAGEA12, CBX8,
PRR7, HOXD4, AF277315.13, MT-ND3, DHRS13, CSAG4, CTXN1, EMP3, RP11-342M3.2, MCAT, ADGRB2, PAFAH1B3, RP11-977G19.10, PTMS, CCDC137, FLYWCH2, MRPL41, SELENBP1, G6PD, FAM229A, ROGDI, NUDT1, CTAG2, FAM234A, HPD,
ENTPD2, NENF, LAGE3, NKX2-1, EPHX1, NPR1, STXBP1, NDUFB10, ISL2, TMEM160, BSG, ATP6AP1, PSRC1, RBPMS2, CAP2, PRRX2, NRGN, SLC25A23, NICOL1, PAM16, HOXD11, POLR2L, NPY4R, VKORC1, L1CAM,
ISOC2, NIPSNAP1, TMEM147, CBX4, NDUFAF8, GAS2L2, SGCA, ZNF384, MIR1199, UQCC4, RP11-520B13.8, CPLX1, CABLES1, ANKRD13B, MBOAT7, POLRMTP1, PEMT, DGKD, RP11-80H5.5, CHCHD10, MANF, NHERF1, SMAD6, EFNA2, USP2,
PIGS, BPIFA2, TLX3, INO80E, HRCT1, MRPL34, RP5-1052I5.2, ALKBH7, NLGN2, RP11-313M3.1, PDK2, EMC6, PIK3R2, PPIB, CCDC107, IGHVII-44-2, NME4, TLE2, LMAN2, CCNO, ENKD1, SLC25A22, GAS2L1, PDF, GLI1,
NAA10, DNMT3B, REEP6, PCYOX1L, POMGNT2, RNASEK, ABHD6, YIF1B, HEY2, RTN2, BEGAIN, KIF1C, LRRC26, CD320, FAM174C, GRINA, MDC1, CTD-2134P3.2, LAMA1, ALG3, UBE2O, GEMIN8P4, PLPPR2, CLDND2, ADAMTSL5,
MRPL4, DOK1, NAGPA, STRA13, MYL11, LRRN2, GNG13, CXXC1, GADD45GIP1, CBS, QRICH1, RTN4RL1, PPOX, YJEFN3, APLP1, NR1H3, ASIC3, ZNF580, SOX18, ZNF511, GET3, KIAA0930, IGSF8, ZGLP1, CSAG1,
WBP2, BEX3, DLG2, PRRT1, NHLH1, PIP5K1B, TRGV9, DCLK2, NKX2-8, WNT6, GAMT, CALR, SNRNP70, MAGEB6, TM7SF3, PPP5C, RTN4RL2, RS1, CBFA2T3, IDH3G, CHKB-CPT1B, SELENOO, ROR2, ZMYM3, CTD-2369P2.12,
GPR108, AL034550.1, C6orf136, MRPL12, RILP, IQSEC2, METAP1D, SP8, HHIPL2, MIF, PARP3, RNF220, FGFRL1, MCIDAS, HOXC9, GFY, NSDHL, EFNA3, SAC3D1, FAM131C, TNFSF9, DMAP1, UNK, GPR37, HOXB5,
SIX2, TSEN54, ADM5, TRIM3, PWWP2B, ATAT1, SCARB1, LYRM9, CCDC34, TRAF7, TESC, RPS15, CYB5R3, MT-ND4L, CNPY2, TAB1, RP4-816N1.8, SERPINH1, GJD3, CTD-2583A14.11, CDR2L, MTARC2, DPM3, BORCS6, ATN1

Transcription factor: DLX1 (distal-less homeobox 1)
